KHDRBS1
Homo sapiens, miEAA, NPInter mature

microRNAs (155):
hsa-miR-1-3p, hsa-miR-103a-2-5p, hsa-miR-106a-3p, hsa-miR-106b-3p, hsa-miR-107, hsa-miR-1179, hsa-miR-1207-3p, hsa-miR-1224-3p, hsa-miR-1237-3p, hsa-miR-1246, hsa-miR-1248, hsa-miR-125b-1-3p, hsa-miR-126-3p, hsa-miR-1283, hsa-miR-1290, hsa-miR-1291, hsa-miR-1298-5p, hsa-miR-1323, hsa-miR-1324, hsa-miR-141-3p, hsa-miR-144-3p, hsa-miR-145-3p, hsa-miR-146a-3p, hsa-miR-146b-3p, hsa-miR-147a,
hsa-miR-148b-3p, hsa-miR-149-3p, hsa-miR-150-3p, hsa-miR-17-3p, hsa-miR-181a-3p, hsa-miR-181b-5p, hsa-miR-181c-3p, hsa-miR-181d-5p, hsa-miR-1827, hsa-miR-183-3p, hsa-miR-184, hsa-miR-186-3p, hsa-miR-188-3p, hsa-miR-19a-3p, hsa-miR-19b-1-5p, hsa-miR-203a-3p, hsa-miR-204-5p, hsa-miR-2052, hsa-miR-206, hsa-miR-20a-3p, hsa-miR-20b-3p, hsa-miR-211-5p, hsa-miR-2114-3p, hsa-miR-216a-3p, hsa-miR-224-3p,
hsa-miR-2276-3p, hsa-miR-27b-3p, hsa-miR-300, hsa-miR-302a-3p, hsa-miR-302b-3p, hsa-miR-302d-3p, hsa-miR-3065-3p, hsa-miR-3074-3p, hsa-miR-30a-3p, hsa-miR-30b-3p, hsa-miR-30c-1-3p, hsa-miR-30c-2-3p, hsa-miR-30d-3p, hsa-miR-30e-3p, hsa-miR-3117-3p, hsa-miR-3122, hsa-miR-3123, hsa-miR-3133, hsa-miR-3135a, hsa-miR-3137, hsa-miR-3140-3p, hsa-miR-3145-3p, hsa-miR-3146, hsa-miR-3148, hsa-miR-3153,
hsa-miR-3163, hsa-miR-3165, hsa-miR-3166, hsa-miR-3167, hsa-miR-3169, hsa-miR-3182, hsa-miR-329-3p, hsa-miR-335-3p, hsa-miR-340-3p, hsa-miR-34b-3p, hsa-miR-362-3p, hsa-miR-365a-3p, hsa-miR-374b-3p, hsa-miR-381-3p, hsa-miR-421, hsa-miR-424-3p, hsa-miR-4262, hsa-miR-4272, hsa-miR-4282, hsa-miR-4287, hsa-miR-4307, hsa-miR-4310, hsa-miR-4311, hsa-miR-4320, hsa-miR-449c-3p,
hsa-miR-450b-3p, hsa-miR-452-3p, hsa-miR-466, hsa-miR-488-3p, hsa-miR-489-3p, hsa-miR-493-3p, hsa-miR-495-3p, hsa-miR-501-3p, hsa-miR-512-3p, hsa-miR-514a-3p, hsa-miR-514b-3p, hsa-miR-519d-3p, hsa-miR-520d-3p, hsa-miR-520g-3p, hsa-miR-520h, hsa-miR-522-3p, hsa-miR-524-3p, hsa-miR-526b-3p, hsa-miR-539-5p, hsa-miR-544a, hsa-miR-548a-3p, hsa-miR-548b-3p, hsa-miR-548c-3p, hsa-miR-548e-3p, hsa-miR-548f-3p,
hsa-miR-548m, hsa-miR-548o-3p, hsa-miR-548t-5p, hsa-miR-548x-3p, hsa-miR-551b-3p, hsa-miR-553, hsa-miR-558, hsa-miR-573, hsa-miR-589-3p, hsa-miR-590-3p, hsa-miR-603, hsa-miR-611, hsa-miR-613, hsa-miR-615-3p, hsa-miR-616-3p, hsa-miR-650, hsa-miR-651-5p, hsa-miR-656-3p, hsa-miR-664a-3p, hsa-miR-670-3p, hsa-miR-7-1-3p, hsa-miR-7-2-3p, hsa-miR-765, hsa-miR-769-3p, hsa-miR-877-3p,
hsa-miR-888-3p, hsa-miR-891b, hsa-miR-93-3p, hsa-miR-940, hsa-miR-96-3p
